SNORD10 (Homo sapiens): relations recorded in curated interaction databases

SNORD10 interacts with ILF3 (BioGRID) [PMID 22751105]; TRIM25 (BioGRID) [PMID 29117863].